Phenotype: auxotrophy (adenine)
Species: Saccharomyces cerevisiae S288C
Database: Saccharomyces Genome Database phenotype annotations
Parent terms: is a auxotrophy

Genes whose perturbation gives this phenotype (13):
- ADE1 (phosphoribosylaminoimidazolesuccinocarboxamide synthase): null, classical genetics PMID:12740435
- MTD1 (methylenetetrahydrofolate dehydrogenase (NAD(+))): null, classical genetics PMID:8416923
- PHO2 (Pho2p): null, classical genetics PMID:3303332
- ADE6 (phosphoribosylformylglycinamidine synthase): null, classical genetics PMID:12740435
- ADE13 (adenylosuccinase ADE13): reduction of function, classical genetics PMID:9335580; null, classical genetics PMID:5807803
- ADE12 (adenylosuccinate synthase): null, classical genetics PMID:5807803; reduction of function, classical genetics PMID:8706758
- ADE8 (phosphoribosylglycinamide formyltransferase): null, classical genetics PMID:12740435
- ADE4 (amidophosphoribosyltransferase): null, classical genetics PMID:12740435
- ADE2 (phosphoribosylaminoimidazole carboxylase ADE2): null, classical genetics PMID:12740435
- DFR1 (dihydrofolate reductase): null, classical genetics PMID:1427091
- ADE57 (bifunctional aminoimidazole ribotide synthase/glycinamide ribotide synthase): null, classical genetics PMID:12740435
- BAS1 (Bas1p): null, classical genetics PMID:3303332
- ADE3 (trifunctional formate-tetrahydrofolate ligase/methenyltetrahydrofolate cyclohydrolase/methylenetetrahydrofolate dehydrogenase ADE3): null, homozygous diploid, mutation also blocks the ability to synthesize serine from glycine + formate PMID:328341
